Proechimys cuvieri: curated Gene Ontology annotations
Source: UniProt-GOA
Evidence codes: ISS sequence or structural similarity

mitochondrial inner membrane (cellular component, GO:0005743)
- MT-CYB (Cytochrome b): located in, ISS
